# gut (part 2 of 2)

Organism: Mus musculus
Source: Alliance of Genome Resources curated wild-type expression
Aspect: anatomical structure
Further genes annotated only to more specific terms: 7043

Genes expressed here, continued:
- Manf: (TS20, RNA in situ) PMID:18718866
- Map2k7: (TS17, RNA in situ) PMID:9405446
- Map3k5 (mitogen-activated protein kinase kinase kinase 5): (TS17, RNA in situ) PMID:17602894; (TS15, RNA in situ) PMID:17602894
- Map3k7: (TS21, immunohistochemistry) PMID:12711537; (TS23, immunohistochemistry) PMID:12711537; 1 more
- Map3k7cl (Map3k7 C-terminal like): (TS17, RNA in situ) PMID:12466854
- Map4: (TS28, northern) PMID:9626500
- Map7: (TS22, RNA in situ) PMID:9745708
- Mapt: (TS19, knock-in reporter) PMID:36779913
- Mbp: (TS23, RNA in situ) PMID:9736652
- Mcm3ap: (TS17, RNA in situ) PMID:12466854; (TS22, RNA in situ) PMID:12466854
- Mcm5: (TS21, northern) PMID:9601985
- Mdk: (TS15, RNA in situ) PMID:1689730; (TS23, RNA in situ) PMID:21267068; 1 more
- Mecp2: (TS17, RNA in situ) PMID:15780747; (TS24, RNA in situ) PMID:15780747; 1 more
- Med1: (TS15, RNA in situ) PMID:9325263; (TS21, RNA in situ) PMID:9325263
- Mef2a: (TS19, RNA in situ) PMID:8026334
- Mef2c: (TS19, RNA in situ) PMID:8026334
- Mef2d: (TS19, RNA in situ) PMID:8026334
- Megf8 (multiple EGF-like-domains 8): (TS15, RNA in situ) PMID:24052814; (TS17, RNA in situ) PMID:24052814; 1 more
- Meis2 (Meis homeobox 2): (TS19, RNA in situ) PMID:29031500; (TS21, RNA in situ) PMID:29031500; 2 more
- Memo1: (TS17, RNA in situ) PMID:12466854; (TS22, RNA in situ) PMID:12466854
- Men1: (TS21, northern) PMID:9824159
- Mest: (TS21, RNA in situ) PMID:7550314; (TS20, RNA in situ) PMID:7550314
- Metrn: (TS28, northern) PMID:15085178
- Mga: (TS20, knock-in reporter) PMID:29066359
- Mir133b (microRNA 133b): (TS17, RT-PCR) PMID:17936263
- Mir134: (TS17, RT-PCR) PMID:17936263
- Mir147: (TS17, RT-PCR) PMID:17936263
- Mir148a: (TS17, RT-PCR) PMID:17936263
- Mir149: (TS17, RT-PCR) PMID:17936263
- Mir152: (TS17, RT-PCR) PMID:17936263
- Mir15a: (TS17, RT-PCR) PMID:17936263
- Mir15b: (TS17, RT-PCR) PMID:17936263
- Mir16-1: (TS17, RT-PCR) PMID:17936263
- Mir16-2: (TS17, RT-PCR) PMID:17936263
- Mir184: (TS17, RT-PCR) PMID:17936263
- Mir187: (TS17, RT-PCR) PMID:17936263
- Mir195a: (TS17, RT-PCR) PMID:17936263
- Mir19a (microRNA 19a): (TS17, RT-PCR) PMID:17936263
- Mir214: (TS17, RT-PCR) PMID:17936263
- Mir24-1: (TS17, RT-PCR) PMID:17936263
- Mir24-2: (TS17, RT-PCR) PMID:17936263
- Mir29b-1: (TS17, RT-PCR) PMID:17936263
- Mir29b-2: (TS17, RT-PCR) PMID:17936263
- Mir301: (TS17, RT-PCR) PMID:17936263
- Mir30b: (TS17, RT-PCR) PMID:17936263
- Mir30c-1: (TS17, RT-PCR) PMID:17936263
- Mir30c-2: (TS17, RT-PCR) PMID:17936263
- Mir326: (TS17, RT-PCR) PMID:17936263
- Mir331 (microRNA 331): (TS17, RT-PCR) PMID:17936263
- Mir335: (TS17, RT-PCR) PMID:17936263
- Mir342: (TS17, RT-PCR) PMID:17936263
- Mir346: (TS17, RT-PCR) PMID:17936263
- Mir365-1: (TS17, RT-PCR) PMID:17936263
- Mir365-2: (TS17, RT-PCR) PMID:17936263
- Mir367: (TS17, RT-PCR) PMID:17936263
- Mir503hg (Mir503, Mir351, and Mir322 host gene): (TS17, RT-PCR) PMID:36929003; (TS19, RT-PCR) PMID:36929003; 3 more
- Mir7-1 (microRNA 7-1): (TS17, RT-PCR) PMID:17936263
- Mir7-2: (TS17, RT-PCR) PMID:17936263
- Mir96: (TS17, RT-PCR) PMID:17936263
- Mis18a: (TS17, RNA in situ) PMID:12466854
- Mki67: (TS21, immunohistochemistry) PMID:28766996
- Mllt3: (TS22, knock-in reporter) PMID:12242306; (TS17, knock-in reporter) PMID:12242306; 2 more
- Mnx1: (TS15, immunohistochemistry) PMID:19097184
- Morc3 (microrchidia 3): (TS17, RNA in situ) PMID:12466854; (TS22, RNA in situ) PMID:12466854
- Mpp1: (TS20, RNA in situ) PMID:17584769
- Mpzl2: (TS28, RNase protection) PMID:9585423
- Mrpl23: (TS27, northern) PMID:9344651
- Mrpl39: (TS17, RNA in situ) PMID:12466854
- Mrps6: (TS17, RNA in situ) PMID:12466854
- Msx1 (msh homeobox 1): (TS15, knock-in reporter) PMID:9256350
- Mttp: (TS27, RNA in situ) PMID:10744773; (TS22, RNA in situ) PMID:10744773; 5 more
- Muc17: (TS17, RNA in situ) PMID:9494100
- Mx2 (MX dynamin-like GTPase 2): (TS17, RNA in situ) PMID:12466854
- Mybl1: (TS28, northern) PMID:7813437
- Myc: (TS22, RNA in situ) PMID:2911736; (TS20, RNA in situ) PMID:2911736
- Mycn: (TS15, immunohistochemistry)
- Myh11: (TS28, knock-in reporter) PMID:33356387; (TS24, knock-in reporter) PMID:33356387; 2 more
- Mylk: (TS26, northern) PMID:8764148; (TS28, northern) PMID:11029314; 8 more
- Myod1: (TS21, RNase protection) PMID:1989904
- Myog: (TS23, RT-PCR) PMID:10559491
- Nanog: (TS28, RT-PCR) PMID:15108323
- Nat2: (TS20, knock-in reporter) PMID:12815365
- Nav2: (TS15, RNA in situ) PMID:15158073
- Nbn (nibrin): (TS15, RNA in situ) PMID:10915761; (TS20, RNA in situ) PMID:10915761; 1 more
- Ncam2: (TS17, RNA in situ) PMID:12466854
- Ndufv3: (TS22, RNA in situ) PMID:12466854; (TS17, RNA in situ) PMID:12466854
- Nedd4: (TS19, RT-PCR) PMID:19164599; (TS28, RT-PCR) PMID:19164599; 1 more
- Neo1: (TS20, RNA in situ) PMID:9441666; (TS21, RT-PCR) PMID:12798294; 8 more
- Nepn: (TS17, RNA in situ) PMID:25209250
- Neurod1: (TS13, RT-PCR) PMID:10725233; (TS17, RT-PCR) PMID:17936263; 1 more
- Neurog3: (TS17, RT-PCR) PMID:17936263
- Nfat5: (TS25, immunohistochemistry) PMID:11934689
- Nid1: (TS20, northern) PMID:8359228
- Nkx1-2: (TS22, RNA in situ) PMID:10681422
- Nkx2-2: (TS17, RT-PCR) PMID:17936263; (TS17, RNA in situ) PMID:12595239; 1 more
- Nkx2-3: (TS28, RT-PCR) PMID:9142493; (TS21, RT-PCR) PMID:9142493
- Nkx2-6: (TS15, RNA in situ) PMID:10603087
- Nkx6-1: (TS17, RNA in situ) PMID:12595239; (TS17, RT-PCR) PMID:17936263
- Notch1: (TS22, RNA in situ) PMID:29031500; (TS21, RNA in situ) PMID:29031500; 2 more
- Notch2: (TS21, RNA in situ) PMID:29031500; (TS19, RNA in situ) PMID:29031500; 1 more
- Npnt (nephronectin): (TS17, immunohistochemistry) PMID:11470831; (TS24, RNA in situ) PMID:11546798
- Nr2e3: (TS25, RT-PCR) PMID:16971476; (TS23, RT-PCR) PMID:16971476
- Nr2f1: (TS19, RNA in situ) PMID:29031500
- Nr2f2: (TS22, RNA in situ) PMID:15541767
- Nrdc: (TS20, RNA in situ) PMID:9479496
- Nrg1: (TS16, RNA in situ) PMID:8302832
- Nrip1: (TS17, RNA in situ) PMID:12466854
- Ntf5: (TS22, RNA in situ) PMID:29031500
- Ntn1: (TS23, RT-PCR) PMID:12798294; (TS27, RT-PCR) PMID:12798294; 3 more
- Ntn3 (netrin 3): (TS19, RT-PCR) PMID:12798294; (TS21, RT-PCR) PMID:12798294; 3 more
- Nuak1: (TS15, knock-in reporter) PMID:16715502
- Nup210: (TS21, RNA in situ) PMID:10469352
- Nxpe2: (TS23, RNA in situ) PMID:21267068
- Onecut1: (TS14, RNA in situ) PMID:9441665; (TS14, immunohistochemistry) PMID:19097184
- Onecut3: (TS22, RT-PCR) PMID:11944891; (TS28, RT-PCR) PMID:11944891
- Ostm1: (TS26, RNA in situ) PMID:12627228; (TS27, RNA in situ) PMID:12627228; 1 more
- Ovol2: (TS13, knock-in reporter) PMID:16423343
- P2rx5: (TS19, immunohistochemistry) PMID:23271560; (TS25, immunohistochemistry) PMID:23271560; 1 more
- Pam16: (TS16, immunohistochemistry) PMID:12704206
- Pard3: (TS22, RNA in situ) PMID:12203721
- Parp9: (TS25, RNA in situ) PMID:18069692; (TS17, RNA in situ) PMID:18069692; 1 more
- Paxbp1: (TS22, RNA in situ) PMID:12466854; (TS17, RNA in situ) PMID:12466854
- Pcbp3 (poly(rC) binding protein 3): (TS22, RNA in situ) PMID:12466854
- Pcdh19 (protocadherin 19): (TS20, RNA in situ) PMID:16682261
- Pcnt: (TS17, RNA in situ) PMID:12466854
- Pcolce (procollagen C-endopeptidase enhancer protein): (TS23, RNA in situ) PMID:12393877; (TS21, RNA in situ) PMID:12393877
- Pcp4: (TS22, RNA in situ) PMID:12466854
- Pcsk6: (TS13, RNA in situ) PMID:8698813
- Pde9a: (TS17, RNA in situ) PMID:12466854; (TS15, RNA in situ) PMID:12466855
- Pdgfrb: (TS22, RNA in situ) PMID:12598306
- Pdx1: (TS14, immunohistochemistry) PMID:40081783; (TS14, immunohistochemistry) PMID:19097184; 8 more
- Pdxk: (TS17, RNA in situ) PMID:12466854
- Pecam1: (TS19, immunohistochemistry) PMID:38581949; (TS19, immunohistochemistry) PMID:8980224
- Peg3: (TS15, RNA in situ) PMID:8563758; (TS15, RNA in situ) PMID:9502736; 2 more
- Pfkl: (TS22, RNA in situ) PMID:12466854; (TS17, RNA in situ) PMID:12466854
- Pfn1: (TS28, western) PMID:11274401; (TS28, western) PMID:17049405
- Pfn2: (TS28, western) PMID:11274401
- Phf6: (TS26, immunohistochemistry) PMID:17698420
- Phyh: (TS27, northern) PMID:10686344; (TS28, northern) PMID:10686344; 1 more
- Phyhip: (TS26, northern) PMID:10686344; (TS27, northern) PMID:10686344; 1 more
- Pigp: (TS17, RNA in situ) PMID:12466854
- Pik3c2g: (TS24, RNA in situ) PMID:15226823
- Pik3r1: (TS28, northern) PMID:7542745; (TS25, northern) PMID:7542745
- Pik3r2: (TS25, northern) PMID:7542745; (TS28, northern) PMID:7542745
- Pik3r3: (TS25, northern) PMID:7542745; (TS28, northern) PMID:7542745
- Pitx1: (TS22, RNA in situ) PMID:10861284
- Pitx2: (TS24, RNA in situ) PMID:10021341; (TS15, immunohistochemistry) PMID:10822271; 3 more
- Pkd1 (polycystin 1, transient receptor potential channel interacting): (TS22, immunohistochemistry) PMID:10677526
- Pklr: (TS22, RNA in situ) PMID:17626619
- Pknox1 (Pbx/knotted 1 homeobox): (TS28, RNase protection) PMID:10381567; (TS17, RNA in situ) PMID:12466854; 1 more
- Pla2g7: (TS28, RT-PCR) PMID:19164599; (TS22, RT-PCR) PMID:19164599
- Plagl1: (TS17, RNA in situ) PMID:16193498; (TS15, RNA in situ) PMID:16193498; 2 more
- Plcg1: (TS15, knock-in reporter) PMID:11744703
- Plekhb2: (TS17, RT-PCR) PMID:31818953; (TS20, RT-PCR) PMID:31818953
- Plxna2: (TS20, RNA in situ) PMID:11688557
- Pmp22: (TS24, RNA in situ) PMID:8847735; (TS19, RNA in situ) PMID:8847735
- Podxl2: (TS22, RNA in situ) PMID:15953540
- Pofut2: (TS22, RNA in situ) PMID:12466854; (TS17, RNA in situ) PMID:12466854
- Poglut2: (TS25, RT-PCR) PMID:11167020
- Pomc: (TS20, RNA in situ) PMID:29316344
- Pphln1: (TS19, immunohistochemistry) PMID:19621438
- Ppp1r35: (TS13, knock-in reporter) PMID:32628936
- Ppy: (TS17, RT-PCR) PMID:1811941
- Prelid2: (TS17, RNA in situ) PMID:19847657; (TS15, RNA in situ) PMID:19847657
- Prmt2: (TS17, RNA in situ) PMID:12466854
- Prnp: (TS21, RNA in situ) PMID:1353438; (TS24, RNA in situ) PMID:1353438
- Prox1: (TS15, immunohistochemistry) PMID:22252499; (TS14, immunohistochemistry) PMID:19097184
- Prss2: (TS23, northern) PMID:2294404
- Psmg1 (proteasome (prosome, macropain) assembly chaperone 1): (TS17, RNA in situ) PMID:12466854; (TS22, RNA in situ) PMID:12466854
- Ptch1: (TS15, knock-in reporter) PMID:11449277; (TS21, RNA in situ) PMID:8595881; 2 more
- Ptch2: (TS26, RNA in situ) PMID:9811851
- Pten: (TS16, immunohistochemistry) PMID:9990064; (TS25, RNA in situ) PMID:10381580
- Pth1r: (TS15, RNA in situ) PMID:7524627
- Ptk7: (TS19, RNA in situ) PMID:15019986; (TS20, RNA in situ) PMID:15019986; 1 more
- Ptma: (TS22, RNA in situ) PMID:8866647; (TS24, RNA in situ) PMID:8866647
- Ptpn23: (TS20, knock-in reporter) PMID:19378249
- Pttg1ip: (TS22, RNA in situ) PMID:12466854; (TS17, RNA in situ) PMID:12466854
- Pwp2: (TS22, RNA in situ) PMID:12466854; (TS17, RNA in situ) PMID:12466854
- Pxdn: (TS17, RNA in situ) PMID:18848646
- Pyroxd1: (TS28, western) PMID:41772734
- Rad50: (TS26, northern) PMID:8910585; (TS27, northern) PMID:8910585; 1 more
- Raf1: (TS24, northern) PMID:1690378
- Rag1: (TS25, RT-PCR) PMID:9619371; (TS19, RT-PCR) PMID:9619371; 10 more
- Rag2: (TS26, RT-PCR) PMID:9619371; (TS25, RT-PCR) PMID:9619371; 4 more
- Rai1 (retinoic acid induced 1): (TS17, knock-in reporter) PMID:15746153
- Rala: (TS15, RNA in situ) PMID:11025226
- Ralb: (TS15, RNA in situ) PMID:11025226
- Ramp1: (TS26, northern) PMID:10854696
- Ramp2: (TS26, northern) PMID:10854696
- Ramp3: (TS26, northern) PMID:10854696
- Rara: (TS22, RNA in situ) PMID:10021334; (TS22, RNA in situ) PMID:18561907; 7 more
- Rarb (retinoic acid receptor, beta): (TS14, RNA in situ) PMID:1849812; (TS20, RNA in situ) PMID:18561907; 3 more
- Rarg: (TS20, RNA in situ) PMID:18561907; (TS21, RNA in situ) PMID:29031500; 3 more
- Rassf10: (TS27, RT-PCR) PMID:32047266; (TS23, RT-PCR) PMID:32047266; 1 more
- Rbck1: (TS21, RT-PCR) PMID:20956555
- Rbl1: (TS28, northern) PMID:7490090; (TS26, northern) PMID:7490090; 1 more
- Rbm11: (TS17, RNA in situ) PMID:12466854
- Rbm47: (TS15, RNA in situ) PMID:24916387; (TS13, RNA in situ) PMID:24916387
- Rbp1: (TS16, immunohistochemistry) PMID:8392461; (TS16, immunohistochemistry) PMID:2170099; 2 more
- Rcan1: (TS17, RNA in situ) PMID:12466854
- Rdh1: (TS17, RNA in situ) PMID:11562362
- Rdh5 (retinol dehydrogenase 5): (TS18, RNA in situ) PMID:9539749
- Reep6: (TS17, RNA in situ) PMID:17576135
- Reg3a: (TS17, RT-PCR) PMID:17936263
- Reg3g: (TS17, RT-PCR) PMID:17936263
- Rest: (TS21, RNA in situ) PMID:7871435
- Ret: (TS20, RT-PCR) PMID:34324195; (TS22, RNA in situ) PMID:9452475; 6 more
- Rfesd: (TS18, immunohistochemistry) PMID:17049929
- Rfx2: (TS15, knock-in reporter) PMID:26248850
- Rgma: (TS27, western) PMID:16032658; (TS28, western) PMID:16032658; 4 more
- Rgmb: (TS26, RT-PCR) PMID:16032658; (TS22, RT-PCR) PMID:16032658; 2 more
- Rgs5: (TS22, RNA in situ) PMID:12598306
- Rhobtb2: (TS24, RNA in situ) PMID:15567721; (TS21, RNA in situ) PMID:15567721; 1 more
- Ripk4: (TS17, RNA in situ) PMID:12466854; (TS15, RNA in situ) PMID:12466855; 1 more
- Ripply3 (ripply transcriptional repressor 3): (TS22, RNA in situ) PMID:12466854; (TS17, RNA in situ) PMID:12466854
- Rnf31: (TS25, RNA in situ) PMID:14678832
- Rpn1: (TS15, immunohistochemistry) PMID:25009997
- Rps5: (TS17, RNA in situ) PMID:12466854
- Rps6ka3: (TS25, RNA in situ) PMID:12711546
- Rrp1: (TS17, RNA in situ) PMID:12466854
- Rrp1b: (TS17, RNA in situ) PMID:12466854; (TS22, RNA in situ) PMID:12466854
- Rspo3: (TS23, RNA in situ) PMID:17035101; (TS20, RNA in situ) PMID:17035101
- Runx1: (TS28, nuclease S1) PMID:11483356; (TS17, RNA in situ) PMID:12466854
- Runx3: (TS28, nuclease S1) PMID:11483356
- Rwdd2b: (TS17, RNA in situ) PMID:12466854
- Rxra: (TS19, RNA in situ) PMID:29031500; (TS21, RNA in situ) PMID:29031500; 4 more
- Rxrb: (TS21, RNA in situ) PMID:29031500; (TS19, RNA in situ) PMID:29031500; 3 more
- Rxrg: (TS22, RNA in situ) PMID:18561907; (TS22, RNA in situ) PMID:29031500; 3 more
- Rybp: (TS14, RNA in situ) PMID:10369680
- S100b: (TS22, RNA in situ) PMID:12466854
- Samsn1: (TS17, RNA in situ) PMID:12466854
- Scaf4: (TS17, RNA in situ) PMID:12466854; (TS22, RNA in situ) PMID:12466854
- Scg3: (TS23, RNA in situ) PMID:21267068
- Scn11a: (TS19, RT-PCR) PMID:22875929
- Scn3a: (TS19, RT-PCR) PMID:22875929
- Scn5a: (TS19, RT-PCR) PMID:22875929
- Scn8a: (TS19, RT-PCR) PMID:22875929
- Scn9a: (TS19, RT-PCR) PMID:22875929
- Sel1l: (TS25, RNA in situ) PMID:9858735; (TS22, RNA in situ) PMID:9858735
- Selenos: (TS15, immunohistochemistry) PMID:25009997
- Sema3a: (TS19, RNA in situ) PMID:25839327
- Sema3c: (TS17, RNA in situ) PMID:8817451; (TS18, RNA in situ) PMID:8817451; 2 more
- Sema4g: (TS17, RNA in situ) PMID:10495281; (TS22, RNA in situ) PMID:10495281; 2 more
- Septin3: (TS17, RNA in situ) PMID:10446280
- Septin9: (TS15, RNA in situ) PMID:12039034
- Serpinb6a: (TS23, RT-PCR) PMID:7608171
- Serpinf1: (TS17, immunohistochemistry) PMID:31028961
- Setd4: (TS17, RNA in situ) PMID:12466854; (TS22, RNA in situ) PMID:12466854
- Sfi1: (TS23, RNA in situ) PMID:21267068
- Sh3bgr: (TS22, RNA in situ) PMID:12466854
- Sharpin: (TS21, RT-PCR) PMID:20956555
- Shc1: (TS24, immunohistochemistry) PMID:21117147
- Shc2: (TS24, immunohistochemistry) PMID:21117147
- Shc3: (TS24, immunohistochemistry) PMID:21117147
- Shc4: (TS23, immunohistochemistry) PMID:21117147
- Shh: (TS17, RNA in situ) PMID:20215345; (TS17, RNA in situ) PMID:11493526; 21 more
- Shroom3: (TS18, knock-in reporter) PMID:10589677; (TS17, knock-in reporter) PMID:10589677; 1 more
- Siah1a: (TS28, northern) PMID:8404535
- Siah2: (TS28, northern) PMID:8404535
- Sik1: (TS17, RNA in situ) PMID:12466854
- Skil: (TS21, RNA in situ) PMID:8834472
- Slc17a5: (TS28, immunohistochemistry) PMID:16023578; (TS24, immunohistochemistry) PMID:16023578
- Slc19a1 (solute carrier family 19 (folate transporter), member 1): (TS17, RNA in situ) PMID:12466854; (TS22, RNA in situ) PMID:12466854
- Slc25a39: (TS23, RNA in situ) PMID:21267068
- Slc2a1: (TS23, RNA in situ) PMID:21267068
- Slc39a5: (TS15, RNA in situ) PMID:14613977
- Slc43a3: (TS15, RNA in situ) PMID:11704567
- Slc5a3: (TS17, RNA in situ) PMID:12466854
- Slit2: (TS18, RNA in situ) PMID:10349621; (TS19, RNA in situ) PMID:10349621
- Slitrk5: (TS22, RNA in situ) PMID:29031500
- Slx9: (TS17, RNA in situ) PMID:12466854; (TS22, RNA in situ) PMID:12466854
- Smad2: (TS20, immunohistochemistry) PMID:12799085
- Smad5: (TS15, RNA in situ) PMID:9076683; (TS20, RNA in situ) PMID:9076683
- Smad9: (TS22, knock-in reporter) PMID:16765933
- Smarca5: (TS21, RNA in situ) PMID:11359880
- Smarcad1: (TS20, knock-in reporter) PMID:1489724; (TS20, RNA in situ) PMID:1489724; 2 more
- Smim11 (small integral membrane protein 11): (TS22, RNA in situ) PMID:12466854; (TS17, RNA in situ) PMID:12466854
- Smn1: (TS15, RNA in situ) PMID:19642194; (TS15, immunohistochemistry) PMID:19642194
- Smo: (TS21, RNA in situ) PMID:29031500
- Snai2: (TS24, knock-in reporter) PMID:12552634; (TS21, knock-in reporter) PMID:12552634; 1 more
- Snrk: (TS22, RNA in situ) PMID:12234663
- Snx3: (TS23, RNA in situ) PMID:23416069
- Sod1: (TS13, RNA in situ) PMID:17786570; (TS17, RNA in situ) PMID:12466854; 3 more
- Sod2: (TS13, RNA in situ) PMID:21710439; (TS15, RNA in situ) PMID:21710439
- Son: (TS22, RNA in situ) PMID:12466854; (TS17, RNA in situ) PMID:12466854
- Sorl1: (TS24, RNA in situ) PMID:9510025; (TS26, RNA in situ) PMID:9510025
- Sox10: (TS20, RNA in situ) PMID:41155247; (TS20, RNA in situ) PMID:22215812; 3 more
- Sox2: (TS19, RNA in situ) PMID:16632597; (TS15, RNA in situ) PMID:12514105; 3 more
- Sox8: (TS21, RT-PCR) PMID:10684944
- Sox9: (TS20, RNA in situ) PMID:9119111; (TS23, RNA in situ) PMID:9119111; 4 more
- Sp1: (TS21, RNase protection) PMID:1989904
- Sp5: (TS15, RNA in situ) PMID:11231070
- Sparc: (TS26, northern) PMID:3339096
- Sparcl1: (TS24, RNA in situ) PMID:9199668; (TS26, RNA in situ) PMID:9199668
- Spatc1l: (TS22, RNA in situ) PMID:12466854; (TS17, RNA in situ) PMID:12466854
- Spink8: (TS19, RT-PCR) PMID:19164599; (TS22, RT-PCR) PMID:19164599; 1 more
- Spry1 (sprouty RTK signaling antagonist 1): (TS20, RNA in situ) PMID:11731251; (TS22, RNA in situ) PMID:11731251
- Spry2: (TS22, RNA in situ) PMID:11731251; (TS20, RNA in situ) PMID:11731251
- Spry4: (TS22, RNA in situ) PMID:11731251; (TS20, RNA in situ) PMID:11731251
- Srd5a3: (TS23, knock-in reporter) PMID:20637498
- Sst: (TS15, RT-PCR) PMID:10725233; (TS13, RT-PCR) PMID:10725233
- Stab2: (TS16, immunohistochemistry) PMID:17626278
- Stam2 (signal transducing adaptor molecule (SH3 domain and ITAM motif) 2): (TS24, RNA in situ) PMID:22143071
- Stim1: (TS21, RT-PCR) PMID:9680387
- Stk11: (TS25, RNA in situ) PMID:10381580
- Sumo3: (TS17, RNA in situ) PMID:12466854
- Synj1: (TS17, RNA in situ) PMID:12466854
- T: (TS17, immunohistochemistry) PMID:8293872
- Tagln: (TS22, RNA in situ) PMID:8575061; (TS24, RNA in situ) PMID:8575061; 2 more
- Tbx4: (TS17, RNA in situ) PMID:20129917; (TS19, RNA in situ) PMID:14697353
- Tbx6: (TS17, RNA in situ) PMID:20129917
- Tcf19 (transcription factor 19): (TS17, RNA in situ) PMID:23860123; (TS20, RNA in situ) PMID:23860123; 1 more
- Tcf21: (TS28, RNA in situ) PMID:9545521
- Tcf7l2: (TS24, northern) PMID:9784592; (TS23, northern) PMID:9880534
- Tec: (TS24, RNase protection) PMID:10343129; (TS28, northern) PMID:9419413
- Tes: (TS12, knock-in reporter) PMID:17937400; (TS13, knock-in reporter) PMID:17937400; 2 more
- Tfap2a: (TS15, RNA in situ) PMID:1989904
- Tfap4: (TS28, northern) PMID:16924111
- Tff1: (TS17, RNA in situ) PMID:12466854; (TS22, RNA in situ) PMID:12466854
- Tff2 (trefoil factor 2 (spasmolytic protein 1)): (TS22, RNA in situ) PMID:12466854
- Tff3 (trefoil factor 3, intestinal): (TS17, RNA in situ) PMID:12466854; (TS22, RNA in situ) PMID:12466854; 1 more
- Tgfb1: (TS17, immunohistochemistry) PMID:1811953
- Tgfb1i1: (TS20, RNA in situ) PMID:11437454; (TS24, RNA in situ) PMID:11437454; 1 more
- Tgfb2: (TS16, RNA in situ) PMID:7485998
- Tgfbi: (TS22, RNA in situ) PMID:10913330; (TS25, RNA in situ) PMID:12963107
- Th: (TS20, immunohistochemistry) PMID:8565843
- Thsd4: (TS23, western) PMID:19940141
- Tie1: (TS20, RNA in situ) PMID:1384789
- Timeless: (TS15, RNA in situ) PMID:10963667; (TS22, RNA in situ) PMID:12875843
- Tipin: (TS22, RNA in situ) PMID:12875843
- Tle4: (TS22, RNA in situ) PMID:8892234
- Tle5: (TS15, RNA in situ) PMID:8369224
- Tlx2: (TS20, RNA in situ) PMID:9176491; (TS19, RNA in situ) PMID:9176491
- Tmem184a: (TS13, RNA in situ) PMID:21362171
- Tmem50b: (TS17, RNA in situ) PMID:12466854
- Tmprss15: (TS22, RNA in situ) PMID:12466854
- Tmprss2: (TS18, RNA in situ) PMID:11169526; (TS17, RNA in situ) PMID:12466854; 3 more
- Tmprss3: (TS22, RNA in situ) PMID:12466854; (TS17, RNA in situ) PMID:12466854
- Tnfrsf11b: (TS23, RNA in situ) PMID:9108485
- Tph1: (TS23, RNA in situ) PMID:17182745
- Trappc10: (TS17, RNA in situ) PMID:12466854
- Trip6: (TS24, RNA in situ) PMID:10826496
- Trpm2: (TS22, RNA in situ) PMID:12466854; (TS17, RNA in situ) PMID:12466854
- Trps1: (TS22, RNA in situ) PMID:14516672
- Tsc2: (TS28, northern) PMID:8777431; (TS26, northern) PMID:8777431; 1 more
- Tspear: (TS17, RNA in situ) PMID:12466854
- Tspyl2: (TS17, immunohistochemistry) PMID:12619135
- Ttc3: (TS20, RNA in situ) PMID:9603993; (TS23, RNA in situ) PMID:9603993; 1 more
- Ttc39a: (TS23, RNA in situ) PMID:21267068
- Tubb3: (TS20, immunohistochemistry) PMID:21167960; (TS19, immunohistochemistry) PMID:23271560; 1 more
- Twist1: (TS20, RT-PCR) PMID:7547472
- Twsg1: (TS14, knock-in reporter) PMID:15843411; (TS14, RNA in situ) PMID:11420619
- U2af1: (TS17, RNA in situ) PMID:12466854
- Ubash3a: (TS22, RNA in situ) PMID:12466854
- Ube2g2: (TS17, RNA in situ) PMID:12466854
- Uchl1: (TS19, immunohistochemistry) PMID:38581949
- Uchl3: (TS28, northern) PMID:10713173
- Ucp2: (TS26, northern) PMID:9559644
- Umodl1: (TS17, RNA in situ) PMID:12466854
- Urb1: (TS22, RNA in situ) PMID:12466854; (TS17, RNA in situ) PMID:12466854
- Usp16: (TS17, RNA in situ) PMID:12466854
- Usp22: (TS20, knock-in reporter) PMID:30718289; (TS20, RNA in situ) PMID:16378762
- Usp25 (ubiquitin specific peptidase 25): (TS17, RNA in situ) PMID:12466854
- Uty: (TS19, RT-PCR) PMID:8944031
- Vangl2: (TS14, RNA in situ) PMID:11431695
- Vdac1: (TS18, immunohistochemistry) PMID:17049929
- Vegfa: (TS13, knock-in reporter) PMID:10433823; (TS15, immunohistochemistry) PMID:15459110
- Vezf1: (TS28, northern) PMID:9986727
- Vps26a (VPS26 retromer complex component A): (TS23, RNA in situ) PMID:1638986
- Vps26c: (TS22, RNA in situ) PMID:12466854; (TS17, RNA in situ) PMID:12466854
- Vtn: (TS17, RNA in situ) PMID:7544171
- Wdr4 (WD repeat domain 4): (TS17, RNA in situ) PMID:12466854
- Wincr1: (TS21, RT-PCR) PMID:29209359
- Wnt11: (TS22, RNA in situ) PMID:11429295; (TS20, RNA in situ) PMID:11429295
- Wnt2b: (TS20, RNA in situ) PMID:14697353
- Wnt4: (TS22, RNA in situ) PMID:11429295; (TS20, RNA in situ) PMID:11429295
- Wnt5a: (TS22, RNA in situ) PMID:11429295; (TS20, RNA in situ) PMID:10021340; 2 more
- Wt1: (TS15, RNA in situ) PMID:8382938; (TS16, RNA in situ) PMID:8382938
- Ybey: (TS17, RNA in situ) PMID:12466854
- Ywhae: (TS13, RNA in situ) PMID:7750640
- Zeb2: (TS25, RNA in situ) PMID:15006694; (TS22, RNA in situ) PMID:16957952
- Zfp125: (TS28, northern) PMID:10196477; (TS27, northern) PMID:10196477
- Zfp13: (TS28, northern) PMID:2452975
- Zfp24: (TS15, RNA in situ) PMID:18096443; (TS24, RNA in situ) PMID:18096443; 5 more
- Zfp354c: (TS24, northern) PMID:10786630
- Zfp64: (TS28, RT-PCR) PMID:18430783
- Zfpm2: (TS23, RNA in situ) PMID:9927674
- Zim1: (TS15, RNA in situ) PMID:10196374
- Zmiz2: (TS17, RNA in situ) PMID:18053775
- Znrd2 (zinc ribbon domain containing 2): (TS24, northern) PMID:10512749
- Zscan10: (TS20, RNA in situ) PMID:25111779

Identifier: EMAPA:16247
Parent terms: part of alimentary system
Child terms with annotated genes: foregut diverticulum (2335); hindgut diverticulum (130); midgut (2206); foregut-midgut junction (3328); foregut (6274); pharynx (3123); hindgut (774); esophagus (2740); stomach (4213); thyroid gland (1874); pancreas (3158); perineal body (2); gut gland (3803); duodenum (913); parathyroid gland (523); intestine (4850); gut lumen (4); gut mesenchyme (480); gut mesentery (268); gut epithelium (1346); gut endoderm (148); gut muscularis (103); thymus/parathyroid primordium (18); gut mucosa (32); gut serosa (12)
